# Activins (ACT-TGF)

Organism: Drosophila melanogaster
Source: FlyBase gene groups

Members (3):
- daw (dawdle)
- Actbeta (Activin-beta)
- myo (myoglianin)

Identifier: FBgg0001097
Parent terms: subgroup of Transforming growth factor-beta family (TGF)
